# insulin secretion (GO:0030073)

Organism: Rattus norvegicus
Source: miEAA, GO Annotations indirect mature

microRNAs (16):
- rno-miR-30c-5p
- rno-miR-139-5p
- rno-miR-298-5p
- rno-miR-107-3p
- rno-miR-24-3p
- rno-miR-19b-3p
- rno-miR-338-3p
- rno-miR-190a-5p
- rno-miR-497-5p
- rno-miR-29a-3p
- rno-miR-124-3p
- rno-miR-383-5p
- rno-miR-103-3p
- rno-miR-29b-3p
- rno-miR-30a-5p
- rno-miR-29c-3p
